Congenital cytomegalovirus
Homo sapiens, Enrichr library Rare Diseases GeneRIF Gene Lists

Set type: genes associated with a disease
Resource: https://www.ncbi.nlm.nih.gov/gene/about-generif

Genes (55):
ALOX5, APOBEC3A, APOBEC3G, CCL2, CDC25A, CDKN1A, COL4A1, EIF2AK2, EIF4E, F5, GJB2, GJB6, GZMM, HES1, HLA-E, HLA-G, HNRNPK, ICAM1, IER3, IFNB1, IFNG, IL10, IL1A, IL1B, IL6,
ISG15, ITGAV, ITGB6, JAG1, KIR2DL5A, KLRC2, KLRK1, LOC102725023, MBL2, MICA, MIR21, MTHFR, NOTCH1, NR4A2, PAX2, PAX9, PDGFRA, PDGFRB, PPARG, QARS, RNASET2, ROR2, SLITRK6, SOX2, STAT3,
TGFB1, TLR2, TLR4, TLR9, TNF
